Disease: mitochondrial complex V (ATP synthase) deficiency nuclear type 4B
Species: Caenorhabditis elegans
Database: Alliance of Genome Resources disease annotations
Description: A mitochondrial complex V (ATP synthase) deficiency nuclear type 4 characterized by onset at birth of horizontal and vertical nystagmus, abnormal primitive reflexes, and tonus dysregulation, followed by fatal encephalopathy that has material basis in autosomal recessive inheritance.
Identifier: DOID:0070462
Synonyms: MC5DN4B; mitochondrial complex V (ATP synthase) deficiency, nuclear type 4B, encephalopathic type
Parent terms: is a autosomal recessive disease; is a mitochondrial complex V (ATP synthase) deficiency nuclear type 4
Evidence codes: IEA electronic annotation

Associated genes (1):
- atp-1 (ATP synthase subunit alpha, mitochondrial): implicated via orthology, IEA based on ATP5F1A (Hsa)
